intestinal hexose absorption
Homo sapiens, Gene Ontology annotations

Uptake of hexoses, notably D-glucose, fructose, and galactose, into the blood by absorption from the small intestine.

Identifier: GO:0106001
Parent terms: is a intestinal absorption
Child terms with annotated genes: intestinal D-glucose absorption (4)
Aspect: biological process
Evidence codes: TAS traceable author statement

Genes annotated directly (2):
- SLC2A5 (solute carrier family 2 member 5): involved in, TAS
- SLC5A1 (solute carrier family 5 member 1): involved in, TAS

Further genes annotated to more specific terms (3):
VIL1 PLS1 EZR
